Organism: Homo sapiens
Source: Human Phenotype Ontology gene annotations

Genes with this phenotype in their diseases (12):
- KCNN2 (potassium calcium-activated channel subfamily N member 2): myoclonic dystonia 34 (OMIM:619724, 1/5)
- GDAP2 (ganglioside induced differentiation associated protein 2): spinocerebellar ataxia, autosomal recessive 27 (OMIM:618369, 1/2)
- ATXN1 (ataxin 1): Spinocerebellar ataxia type 1 (ORPHA:98755, occasional)
- GRM1 (glutamate metabotropic receptor 1): spinocerebellar ataxia 44 (OMIM:617691, 1/1)
- XRCC1 (X-ray repair cross complementing 1): spinocerebellar ataxia, autosomal recessive 26 (OMIM:617633, 1/1)
- TMEM240 (transmembrane protein 240): spinocerebellar ataxia type 21 (OMIM:607454, 2/5)
- VPS41 (VPS41 subunit of HOPS complex): Autosomal recessive cerebellar ataxia-movement disorder syndrome (ORPHA:95434, frequent)
- ITPR1 (inositol 1,4,5-trisphosphate receptor type 1): spinocerebellar ataxia type 15/16 (OMIM:606658, 7/9)
- VPS13D (vacuolar protein sorting 13 homolog D): autosomal recessive cerebellar ataxia-saccadic intrusion syndrome (OMIM:607317); Autosomal recessive cerebellar ataxia-movement disorder syndrome (ORPHA:95434, frequent)
- TPP1 (tripeptidyl peptidase 1): autosomal recessive spinocerebellar ataxia 7 (OMIM:609270, 1/6)
- ANO10 (anoctamin 10): autosomal recessive spinocerebellar ataxia 10 (OMIM:613728, 5/8)
- PRDX3 (peroxiredoxin 3): spinocerebellar ataxia, autosomal recessive 32 (OMIM:619862, 4/5)

Phenotype: Hypermetric saccades
A saccade that overshoots the target with the dynamic saccade.
Identifier: HP:0007338
Parent terms: is a Abnormal saccadic eye movements
